Set: HP_MELANOCYTIC_NEVUS
Species: Homo sapiens
Database: MSigDB 2026.2.Hs, Human Phenotype Ontology
Description: Melanocytic nevus. A oval and round, colored (usually medium-to dark brown, reddish brown, or flesh colored) lesion. Typically, a melanocytic nevus is less than 6 mm in diameter, but may be much smaller or larger. [https://orcid.org/0000-0002-0736-9199]
Exact source: HP:0000995

Members (60):
- AKT1 (AKT serine/threonine kinase 1)
- ALK (ALK receptor tyrosine kinase)
- BLOC1S5 (biogenesis of lysosomal organelles complex 1 subunit 5)
- BRAF (B-Raf proto-oncogene, serine/threonine kinase)
- CBL (Cbl proto-oncogene)
- CDH3 (cadherin 3)
- CHRNA7 (cholinergic receptor nicotinic alpha 7 subunit)
- DDB2 (damage specific DNA binding protein 2)
- EED (embryonic ectoderm development)
- ERCC2 (ERCC excision repair 2, TFIIH core complex helicase subunit)
- ERCC3 (ERCC excision repair 3, TFIIH core complex helicase subunit)
- ERCC4 (ERCC excision repair 4, endonuclease catalytic subunit)
- ERCC5 (ERCC excision repair 5, endonuclease)
- EZH2 (enhancer of zeste 2 polycomb repressive complex 2 subunit)
- FBN1 (fibrillin 1)
- FGFR2 (fibroblast growth factor receptor 2)
- FGFR3 (fibroblast growth factor receptor 3)
- FKBP10 (FKBP prolyl isomerase 10)
- HPS1 (HPS1 biogenesis of lysosomal organelles complex 3 subunit 1)
- HRAS (HRas proto-oncogene, GTPase)
- IGF2 (insulin like growth factor 2)
- KRAS (KRas proto-oncogene, GTPase)
- LZTR1 (leucine zipper like post translational regulator 1)
- MAP2K1 (mitogen-activated protein kinase kinase 1)
- MAP2K2 (mitogen-activated protein kinase kinase 2)
- MC1R (melanocortin 1 receptor)
- MRAS (muscle RAS oncogene homolog)
- NFIX (nuclear factor I X)
- NRAS (NRAS proto-oncogene, GTPase)
- OCA2 (OCA2 melanosomal transmembrane protein)
- PCGF2 (polycomb group ring finger 2)
- PDE4D (phosphodiesterase 4D)
- PIK3CA (phosphatidylinositol-4,5-bisphosphate 3-kinase catalytic subunit alpha)
- PRKAR1A (protein kinase cAMP-dependent type I regulatory subunit alpha)
- PTCH1 (patched 1)
- PTCH2 (patched 2)
- PTEN (phosphatase and tensin homolog)
- PTPN11 (protein tyrosine phosphatase non-receptor type 11)
- RAF1 (Raf-1 proto-oncogene, serine/threonine kinase)
- RASA2 (RAS p21 protein activator 2)
- RBM28 (RNA binding motif protein 28)
- RIT1 (Ras like without CAAX 1)
- ROR2 (ROR family WNT receptor 2)
- RRAS (RAS related)
- RRAS2 (RAS related 2)
- SOS1 (SOS Ras/Rac guanine nucleotide exchange factor 1)
- SOS2 (SOS Ras/Rho guanine nucleotide exchange factor 2)
- SOX5 (SRY-box transcription factor 5)
- SPRED2 (sprouty related EVH1 domain containing 2)
- SPTBN1 (spectrin beta, non-erythrocytic 1)
- SUFU (SUFU negative regulator of hedgehog signaling)
- SUZ12 (SUZ12 polycomb repressive complex 2 subunit)
- TAF4 (TATA-box binding protein associated factor 4)
- TNFRSF11A (TNF receptor superfamily member 11a)
- TNFRSF11B (TNF receptor superfamily member 11b)
- TP63 (tumor protein p63)
- TYR (tyrosinase)
- XPA (XPA, DNA damage recognition and repair factor)
- XPC (XPC complex subunit, DNA damage recognition and repair factor)
- ZEB2 (zinc finger E-box binding homeobox 2)
